Therapeutic Target Database, successful target

Drugs by highest clinical status
Approved: Glucarpidase (modulator)


Target: Toxic methotrexate (TM)
